# ganglioside GM1 transport to membrane

Organism: Sus scrofa
Source: Gene Ontology annotations
Aspect: biological process
Evidence codes: IEA electronic annotation

The directed movement of ganglioside GM1 to membrane.

Genes annotated directly (1):
- PSAP (prosaposin): involved in, IEA

Identifier: GO:1905572
Parent terms: is a ceramide transport; is a glycolipid transport; is a carboxylic acid transport; is a localization within membrane
